Set: Lung Neoplasms
Species: Homo sapiens
Database: Enrichr library DisGeNET
Set type: genes associated with a disease
Resource: https://www.disgenet.org

Genes (1176):
A2M, ABCB1, ABCC1, ABCC10, ABCC2, ABCC3, ABCC4, ABCE1, ABCG2, ABI3BP, ABL1, ACE, ACHE, ACKR3, ACLY, ACSM1, ACTB, ADA, ADAM12, ADAM28, ADAM8, ADAM9, ADAMTS1, ADCYAP1, ADCYAP1R1,
ADH1C, ADH5, ADIPOQ, ADM, ADRA1A, ADRA2B, ADRB2, AGER, AGTR2, AHR, AHRR, AIFM1, AIM2, AKR1B10, AKR1C1, AKR1C3, AKT1, AKT2, ALDH2, ALDH3A1, ALK, ALOX15, ALX4, ALYREF, AMFR,
AMPH, ANG, ANGPT1, ANGPT2, ANGPTL1, ANK1, ANK3, ANKRD18A, ANP32A, ANPEP, ANXA1, ANXA2, APC, APEX1, APOA1, APOBEC2, APOC3, APOE, AREG, ARG2, ARHGAP5, ARHGEF11, ARL11, ARRB1, ARSF,
ASCL1, ATF2, ATG101, ATG4B, ATM, ATN1, ATOX1, ATP7B, AURKA, AURKB, AVP, AVPI1, AXIN1, AXIN2, AZGP1, B4GALT1, BAD, BAG3, BAG6, BAK1, BAP1, BAX, BCL2, BCL2L1, BCL2L11,
BCL7B, BECN1, BHLHE41, BID, BIRC2, BIRC3, BIRC5, BIRC7, BLM, BMI1, BNIP3, BPIFA1, BPIFB1, BRAF, BRCA2, BRMS1, BRS3, BSG, BTG3, BTRC, BUB1, C18orf54, C4BPA, CA12, CA9,
CACNA1A, CACNA2D2, CAD, CADM1, CADM4, CALCA, CALML3, CALR, CAMP, CASP10, CASP2, CASP3, CASP5, CASP8, CASP9, CAV1, CAVIN3, CBS, CBX2, CCAT1, CCK, CCKBR, CCL18, CCL2, CCL21,
CCL22, CCL4, CCL5, CCN1, CCN2, CCN4, CCN6, CCNB2, CCND1, CCND2, CCNE1, CCNG1, CCNH, CCR7, CD24, CD274, CD40, CD40LG, CD44, CD68, CD74, CD83, CDC25A, CDC42, CDC5L,
CDCA8, CDCP1, CDH1, CDH13, CDK4, CDK7, CDKN1A, CDKN1B, CDKN1C, CDKN2A, CDKN2B, CDX2, CEACAM1, CEACAM3, CEACAM5, CEACAM7, CEBPA, CEBPB, CEBPG, CEP43, CES1, CFAP100, CFH, CFI, CFTR,
CHEK1, CHEK2, CHFR, CHGA, CHI3L1, CHMP3, CHRNA2, CHRNA3, CHRNA5, CHRNA7, CHRNB4, CHST15, CIMIP1, CIP2A, CIZ1, CLCA2, CLPTM1L, CLTB, CLU, COL11A2, COL18A1, COL6A1, COMMD3-BMI1, COX17, CPB2,
CPE, CPT1C, CREB1, CREBBP, CRIPTOP6, CRK, CRP, CSF1, CSF2, CSF3, CT47A11, CTAG1B, CTCF, CTCFL, CTDSPL, CTLA4, CTNNB1, CTNND1, CTSB, CTSH, CTSL, CUL4A, CUX1, CWH43, CXADR,
CXCL12, CXCL14, CXCL16, CXCL5, CXCL8, CXCR2, CXCR4, CXCR5, CXCR6, CYBB, CYGB, CYP19A1, CYP1A1, CYP1A2, CYP1B1, CYP24A1, CYP27B1, CYP2A13, CYP2A6, CYP2C19, CYP2C9, CYP2D6, CYP2D7, CYP2E1, CYP2F1,
CYP3A4, CYP4B1, DAB2, DAB2IP, DAP, DAPK1, DDIAS, DDR1, DDX3X, DDX53, DECR1, DESI2, DICER1, DKK3, DLC1, DLEC1, DLX4, DLX5, DMBT1, DMP1, DMTF1, DNAI7, DNAJB4, DNASE1L3, DNMT1,
DNMT3A, DNMT3B, DOK1, DOK2, DOK3, DOK4, DPPA2, DPYD, DPYSL5, DSG3, DSP, DUOX1, DUOX2, DUSP1, DVL1, DVL2, DVL3, E2F1, E2F3, E2F4, EAF2, EDN1, EDNRA, EDNRB, EEF2,
EFEMP1, EFNB2, EGF, EGFR, EGR1, EHMT2, EIF2AK2, EIF3E, EIF4E, EIF5, EIF5A, ELANE, ELAVL2, ELAVL4, ELN, EML4, EMX2, ENG, ENO2, EPB41L3, EPCAM, EPHA2, EPHA3, EPHB4, EPHX1,
EPO, EPS15, ERAS, ERBB2, ERBB3, ERBB4, ERCC1, ERCC2, ERCC3, ERCC4, ERCC5, ERCC6, EREG, ERG, ERGIC3, ERRFI1, ERV3-1, ESPL1, ESR1, ESR2, ETV4, ETV5, EWSR1, EXO1, EYA4,
EZH2, EZR, F11R, F2R, F2RL1, F2RL3, F3, FADD, FANCL, FAS, FASLG, FASN, FBLN5, FEN1, FERMT1, FGA, FGF1, FGF9, FGFR1, FGFR2, FGFR4, FHIT, FKBPL, FLCN, FLNB,
FLT1, FLT1P1, FLT4, FMR1, FN1, FOS, FOSB, FOSL1, FOSL2, FOXA1, FOXA2, FOXM1, FOXO3, FOXP3, FRA6E, FRMD3, FUS, FUT4, FZD9, GABPA, GABRA3, GADD45A, GADD45G, GALNT3, GAPDH,
GAST, GATA2, GATA4, GATA5, GATA6, GATD3, GATD3B, GC, GCLC, GCLM, GDE1, GDF10, GDF15, GHR, GHRL, GHS, GHSR, GJA1, GJB1, GJB2, GLIPR1, GLS, GLUL, GPC3, GPR42,
GPRC5A, GPX1, GPX3, GPX4, GRB7, GRP, GRPR, GSN, GSS, GSTA4, GSTK1, GSTM1, GSTM4, GSTP1, GSTT1, GTF2H1, GTF2IRD1, HADHA, HDAC10, HDGF, HES1, HES5, HEY1, HGF, HIF1A,
HILPDA, HK1, HK2, HLA-B, HLA-G, HMGA1, HMGA2, HMGB1, HMOX1, HNF4A, HNRNPA2B1, HOPX, HP, HPGD, HPRT1, HPSE, HRAS, HSP90AA1, HSPA12B, HSPA4, HSPA5, HSPA8, HSPB1, HSPBP1, HTATIP2,
HTRA1, HTRA3, HYAL1, HYAL2, ID2, ID3, IDO1, IDS, IER2, IFN1@, IFNA1, IFNA13, IFNA17, IFNA2, IFNG, IFT38, IGBP1, IGF1, IGF2, IGF2BP1, IGF2R, IGFBP2, IGFBP3, IGFBP7, IKBKB,
IKBKG, IL10, IL10RA, IL13, IL17A, IL17C, IL1A, IL1B, IL1R2, IL1RN, IL2, IL24, IL37, IL4, IL6, IL7, ILK, ING1, ING2, INSM1, INTS6, IQSEC1, IRAK3, IRF1, ISG15,
IST1, ITGA2, ITGA5, ITGA9, ITGAE, ITGB1, ITGB3, ITGB4, JAG1, JAK1, JAK2, JUN, JUNB, JUND, KCNJ3, KCNJ5, KCNJ6, KCNJ9, KEAP1, KIF14, KIF22, KIF23, KIT, KITLG, KLF4,
KLF5, KLF6, KLK13, KLK14, KLK8, KNL1, KRAS, KRT19, KRT8, LARS1, LAT, LATS2, LDHA, LDHB, LDOC1, LEP, LEPQTL1, LETM1, LGALS3, LGALS3BP, LIMD1, LINC01194, LMNA, LMNTD1, LMO2,
LOC102724560, LOX, LPAR2, LPL, LRP1, LTA, LTF, LYPD3, MAD2L1, MAGEA1, MAGEA3, MAGEA4, MAGED4, MAGED4B, MAL, MAP1B, MAP2K1, MAP2K2, MAP2K4, MAP2K7, MAP3K1, MAP3K3, MAP3K8, MAP4K4, MAPK1,
MAPK14, MAPK3, MAPK7, MAPK8, MARCKS, MARCKSL1, MAX, MBD1, MBD4, MCC, MCL1, MDM2, ME2, MECP2, MEN1, MET, MFSD2A, MGAT5, MGMT, MGST1, MIF, MIR10A, MIR10B, MIR126, MIR127,
MIR134, MIR136, MIR137, MIR146A, MIR154, MIR155, MIR184, MIR193A, MIR205, MIR206, MIR21, MIR222, MIR224, MIR27B, MIR302D, MIR30A, MIR31, MIR34A, MIR34B, MIR34C, MIR3662, MIR369, MIR370, MIR409, MIR410,
MIR432, MIR4423, MIR4435-2HG, MIR486-1, MIR487B, MIR494, MIR511, MIR526B, MIR660, MIR938, MIR944, MIR98, MIRLET7B, MIRLET7BHG, MIRLET7G, MKI67, MLH1, MMP1, MMP10, MMP12, MMP13, MMP14, MMP19, MMP2, MMP3,
MMP7, MMP8, MMP9, MNAT1, MOB1A, MOB4, MOK, MPL, MPO, MPP1, MRPL28, MSH2, MSH6, MST1, MST1R, MT-CO2, MTDH, MTHFR, MTOR, MTR, MUC1, MUC16, MUC2, MUC4, MXI1,
MYC, MYCL, MYO18B, MYO9B, NANOS3, NAT1, NAT2, NBN, NCAM1, NEDD9, NES, NEUROD1, NFATC1, NFE2L2, NFKB1, NFKBIA, NFS1, NFYA, NHP2, NISCH, NKX2-1, NME1, NMU, NOCT, NOD2,
NOS2, NOTCH1, NOTCH2, NOTCH3, NPM1, NPPA, NPRL2, NQO1, NR0B2, NR1I2, NR3C1, NR4A1, NRAS, NRG1, NRP1, NSD3, NT5C2, NTN1, NTRK2, NTS, NTSR1, NUCLEOLIN, NUDT1, NXF1, NXT1,
OBP2A, OCA2, OGG1, OLIG1, OLIG2, OPN1LW, OXTR, P2RY2, P2RY6, PAG1, PAM, PARP1, PAWR, PAX5, PBRM1, PBX1, PCBP4, PCNA, PCNT, PDCD4, PDCD6, PDGFB, PDGFC, PDGFD, PDGFRA,
PDGFRB, PDLIM4, PEA15, PGF, PGGT1B, PGRMC1, PIAS3, PIEZO1, PIK3CA, PIK3CB, PIK3CD, PIK3CG, PIM1, PKLR, PKM, PKNOX1, PLA2G10, PLA2G2A, PLA2G6, PLAC1, PLAGL2, PLAU, PLAUR, PLCG1, PLEKHG2,
PLG, PLK1, PLK2, PLK3, PLPP5, PMEPA1, PNO1, POLE, POLL, POLM, POMC, PON1, POR, PORCN, POTEF, POU3F2, PPARA, PPARD, PPARG, PPBP, PPIA, PPP1R9B, PPP2R1B, PR@, PRDM2,
PRDX1, PRDX6, PRKCD, PRKCE, PRKCI, PRKCZ, PRKDC, PRKN, PRL, PROM1, PRRC2A, PRRC2C, PSEN2, PSG2, PSMA4, PSMD4, PTBP1, PTEN, PTGDR, PTGDS, PTGER1, PTGER2, PTGER4, PTGES, PTGIS,
PTGS1, PTGS2, PTHLH, PTK2, PTK2B, PTMA, PTN, PTP4A3, PTPA, PTPN11, PTPN3, PTPRO, PTPRU, PWAR1, PWAR4, PXN, PYCARD, RAC1, RAD17, RAD18, RAD21, RAD51, RAD52, RAF1, RALBP1,
RAMP2, RARB, RASGRF2, RASSF1, RASSF2, RASSF5, RASSF7, RASSF8, RB1, RBBP6, RBL2, RBM5, RBMS3, RBMX, RCAN1, RCHY1, RECK, REEP5, REG1A, RELA, RET, RGS17, RHOA, RHOB, RICTOR,
RIOX2, RIPK1, RIPK3, RIT1, RNASET2, RNF111, ROBO1, ROCK1, ROS1, RPL14, RPL36A, RPS29, RPS3A, RPS6KA1, RPS6KB1, RPSA, RRM1, RTEL1, RUNX2, RUNX3, RXRA, RXRB, S100A11, S100A2, SACK1A,
SAGE1, SAMSN1, SAT1, SCGB1A1, SCGB2A2, SCGB3A1, SCGB3A2, SCLC1, SDC1, SDCBP, SEC14L2, SECISBP2L, SEL1L, SELE, SELENBP1, SELENOF, SELENOP, SELP, SEMA3A, SEMA3B, SEMA3F, SERINC1, SERINC2, SERPINA1, SERPINB5,
SERPING1, SET, SEZ6L, SFN, SFRP1, SFTPA1, SFTPA2, SFTPB, SFTPC, SFTPD, SGMS1, SHMT1, SIDT2, SIN3A, SIRT1, SIRT4, SKP2, SLC12A9, SLC19A1, SLC25A3, SLC26A2, SLC27A4, SLC28A1, SLC29A1, SLC2A1,
SLC3A2, SLC52A1, SLC52A2, SLC5A8, SLC67A1, SLC7A5, SLCO1B3, SLCO6A1, SLPI, SMAD1, SMAD2, SMAD3, SMAD4, SMAD5, SMARCA1, SMARCA2, SMARCA4, SMARCC1, SMC2, SMO, SNCG, SND1, SNORA80E, SOCS3, SOD1,
SOD2, SOX2, SOX2-OT, SOX30, SOX4, SOX9, SP1, SPARC, SPARCL1, SPEN, SPP1, SPRY2, SRC, SRRM2, SRSF1, SRSF2, SST, SSTR2, SSTR4, ST8SIA1, STAT3, STAT5A, STAT5B, STAT6, STIM1,
STK11, STMN1, STN1, STS, STYK1, SUB1, SULT1A1, SUV39H2, TBC1D9, TBX1, TBX21, TBXAS1, TCF7L2, TDG, TEP1, TERF1, TERT, TET1, TF, TFAP2B, TFDP1, TFPI2, TFRC, TGFA, TGFB1,
TGFB3, TGFBI, TGFBR1, TGFBR2, TGM1, THBS1, THOC1, THPO, THRB, TIMP3, TK1, TLCD3A, TLR4, TLR9, TM4SF5, TM7SF2, TMEM196, TMEM45A, TMPO, TMPRSS4, TMSB10, TMSB15A, TNC, TNF, TNFRSF10B,
TNFRSF11B, TNFSF10, TNS4, TOB1, TOP1, TOX2, TP53, TP53AIP1, TP63, TP73, TPT1, TPX2, TRIB2, TRIM28, TRIT1, TSC1, TSC2, TSHR, TTF1, TTR, TUBB, TUBB3, TUSC2, TWIST1, TWSG1,
TXN, TYMP, TYMS, TYRO3, TYRP1, UBA7, UBE2C, UBE2N, UBE2T, UBQLN1, UCHL1, UCN3, UGT2B17, USF1, USO1, USP14, USP18, USP25, VAV1, VCX, VDAC1, VDR, VEGFA, VEGFC, VHL,
VIM, VRK1, VWF, WFS1, WIF1, WLS, WNT5A, WNT7A, WT1, XAGE1A, XBP1, XBP1P1, XIAP, XPA, XPC, XPO1, XRCC1, XRCC5, XRN2, YAP1, YWHAE, YWHAQ, YWHAZ, ZBTB7A, ZMYND10,
ZNF185
